GO term: cardiac muscle tissue development
Species: Mus musculus
Database: Gene Ontology annotations
Description: The process whose specific outcome is the progression of cardiac muscle over time, from its formation to the mature structure.
Identifier: GO:0048738
Synonyms: heart muscle development
Parent terms: is a striated muscle tissue development; part of heart development
Child terms with annotated genes: cardiac conduction system development (21); atrioventricular node development (6); atrial cardiac muscle tissue development (21); ventricular cardiac muscle tissue development (71); cardiac muscle cell differentiation (124); cardiac muscle tissue morphogenesis (72); cardiac muscle tissue growth (40)
Aspect: biological process
Evidence codes: IBA biological aspect of ancestor; IDA direct assay; IEA electronic annotation; IGI genetic interaction; IMP mutant phenotype; ISO sequence orthology; ISS sequence or structural similarity; TAS traceable author statement

Genes annotated directly (27):
- Mtor (mechanistic target of rapamycin kinase): acts upstream of or within, IMP PMID:25139234
- Zfpm2 (zinc finger protein, multitype 2): acts upstream of or within, IMP (results in development of left atrium auricular region cardiac muscle) PMID:16103912
- Mrtfb (myocardin related transcription factor B): acts upstream of or within, IMP (results in development of cardiac muscle tissue) PMID:17183527
- Nprl3 (nitrogen permease regulator-like 3): acts upstream of or within, IMP (results in development of blood) PMID:22538705
- Ndufv2 (NADH:ubiquinone oxidoreductase core subunit V2): involved in, IEA; ISO
- Casp8 (caspase 8): involved in, TAS PMID:18309324
- Csrp3 (cysteine and glycine-rich protein 3): acts upstream of or within, IGI with Pln (results in development of cardiac muscle tissue) PMID:10555147
- Large1 (LARGE xylosyl- and glucuronyltransferase 1): acts upstream of or within, IMP PMID:21628317
- Fer1l6 (fer-1 like family member 6): involved in, ISS
- Gata6 (GATA binding protein 6): acts upstream of or within, IGI with Gata4 (results in development of cardiac muscle tissue) PMID:20705924
- Sin3b (transcriptional regulator, SIN3B (yeast)): involved in, IDA PMID:10620510
- Bmp5 (bone morphogenetic protein 5): involved in, IGI with Bmp7 PMID:10079236
- Rbp4 (retinol binding protein 4, plasma): involved in, IMP PMID:12663486
- Nrg1 (neuregulin 1): acts upstream of or within, IDA PMID:24364879
- Pitx2 (paired-like homeodomain transcription factor 2): acts upstream of or within, IMP (results in development of outflow tract) PMID:16836994
- Nkx2-5 (NK2 homeobox 5): acts upstream of or within, IMP (results in development of heart) PMID:7628699
- Itgb1 (integrin beta 1 (fibronectin receptor beta)): acts upstream of or within, IMP (results in development of cardiac muscle tissue) PMID:9553049
- Prmt1 (protein arginine N-methyltransferase 1): involved in, IMP PMID:30321814
- Fadd (Fas associated via death domain): involved in, TAS PMID:18309324
- Gata4 (GATA binding protein 4): acts upstream of or within, IGI with Gata6 (results in development of cardiac muscle tissue) PMID:20705924
- Pln (phospholamban): acts upstream of or within, IGI with Csrp3 (results in development of cardiac muscle tissue) PMID:10555147
- Bmp7 (bone morphogenetic protein 7): involved in, IGI with Bmp5 PMID:10079236
- Hspg2 (perlecan (heparan sulfate proteoglycan 2)): acts upstream of or within, IMP (results in development of bulbus cordis caudal half cardiac muscle) PMID:10579729; IMP (results in development of bulbus cordis rostral half cardiac muscle) PMID:10579729; IMP (results in development of primitive ventricle cardiac muscle) PMID:10579729; IMP (results in development of common atrial chamber left part cardiac muscle) PMID:10579729; 1 more
- Tbx2 (T-box 2): acts upstream of or within, IMP (results in development of atrioventricular canal) PMID:15459098
- Gjc1 (gap junction protein, gamma 1): acts upstream of or within, IMP (results in development of heart) PMID:14681043
- Aldh1a2 (aldehyde dehydrogenase family 1, subfamily A2): acts upstream of or within, IMP PMID:9892670
- Pten (phosphatase and tensin homolog): acts upstream of or within, IMP PMID:16107612

Genes annotated directly: involved in, IBA (6):
- Gata5 (GATA binding protein 5)
- Myl7 (myosin, light polypeptide 7, regulatory)
- Sgcd (sarcoglycan, delta (dystrophin-associated glycoprotein))
- Sgcg (sarcoglycan, gamma (dystrophin-associated glycoprotein))
- Sgcz (sarcoglycan zeta)
- Ttn (titin)

Shown not to apply (1):
- Bmpr2 (bone morphogenetic protein receptor type 2): involved in, IMP PMID:19409885

Further genes annotated to more specific terms (189):
3425401B19Rik, Abcb1a, Abcc2, Abcg2, Abl1, Acadm, Actc1, Actn2, Acvr1, Adamts9, Adprhl1, Adra1a, Adra1b, Agt, Agtr2, Akap13, Alpk2, Alpk3, Ang2, Angpt1, Ankrd1, Arid1a, Arid2, Asb2, Atg5,
Atg7, AW551984, Bcl2l13, Bmp10, Bmp2, Bmp4, Bmpr1a, Cacybp, Calr, Camk2d, Cav3, Cavin4, Cby1, Ccm2l, Ccnb1, Cdc42, Cdk1, Chd7, Col11a1, Col14a1, Cripto, Ctcf, Ctnnb1, Cxadr, Dicer1,
Dipk2a, Dll4, Dsg2, Dsp, Ednra, Egln1, Eng, Epo, Epor, Fes, Fgf1, Fgf2, Fgfr2, Fhl2, Fhod3, Fkbp1a, Foxc1, Foxc2, Foxh1, Foxp1, Gja5, Greb1l, Grem1, Gsk3b, Hand1,
Hand2, Hdac2, Heg1, Hey1, Hey2, Hnrnpu, Id2, Ift20, Ift88, Irx3, Isl1, Kcnj11, Kcnj8, Kdm6b, Klk1b1, Lmna, Lrp2, Lrrc10, Ly6e, Maml1, Map2k4, Mbd2, Mbd3, Med1, Mef2c,
Meis1, Mesp1, Met, Mir1a-2, Mir208a, Mybpc3, Myh10, Myh11, Myh6, Myh7, Myl2, Myl3, Mylk2, Mylk3, Myo18b, Myocd, Myod1, Naglu, Nebl, Nkx2-6, Nog, Notch1, Nox4, Nppa, Nrap,
Pax3, Pdgfra, Pdgfrb, Pdlim5, Pkp2, Plec, Popdc1, Popdc2, Pou4f1, Ppp1r13l, Prickle1, Prkar1a, Prkg1, Prox1, Ptcd2, Rara, Rarb, Rbpj, Rxra, Rxrb, Ryr2, S1pr1, Sgcb, Shox2, Sik1,
Sirt6, Ski, Slc8a1, Slc9a1, Smad1, Smad4, Smad7, Sorbs2, Sox6, Speg, Srf, T, Tbx18, Tbx20, Tbx3, Tbx5, Tcap, Tenm4, Tgfb1, Tgfb2, Tgfbr1, Tgfbr3, Tnnc1, Tnni1, Tnni3,
Tnnt2, Tpm1, Trex1, Tsc1, Ube4b, Vegfa, Wnt2, Wnt3a, Wt1, Xirp1, Xirp2, Zfpm1, Zic3, Zmpste24
